Organism: Schizosaccharomyces pombe
Source: PomBase single-locus phenotype annotations

Genes whose perturbation gives this phenotype (330):
- SPOM_SPBC56F2.05C: SPBC56F2.05cdelta (deletion, cell growth assay) PMID:37787768
- sla1: sla1delta (deletion, cell growth assay) PMID:37787768
- SPOM_SPBC16H5.12C: SPBC16H5.12cdelta (deletion, cell growth assay) PMID:37787768
- rpl1801: rpl1801delta (deletion, cell growth assay) PMID:37787768
- eft202: eft202delta (deletion, cell growth assay) PMID:37787768
- mfc1: mfc1delta (deletion, cell growth assay) PMID:37787768
- cyc3 (cytochrome c heme lyase): cyc3delta (deletion, cell growth assay) PMID:37787768
- rps101: rps101delta (deletion, cell growth assay) PMID:37787768
- rei1: rei1delta (deletion, cell growth assay) PMID:37787768
- red1 (protein Red1): red1delta (deletion, cell growth assay) PMID:37787768
- yox1: yox1delta (deletion, cell growth assay) PMID:37787768
- sur2 (sphingosine hydroxylase/sphingolipid delta-4 desaturase Sur2): sur2delta (deletion, cell growth assay) PMID:37787768
- apl6: apl6delta (deletion, cell growth assay) PMID:37787768
- rps402: rps402delta (deletion, cell growth assay) PMID:37787768
- tas3: tas3delta (deletion, cell growth assay) PMID:37787768
- eos1 (N-glycosylation protein): eos1delta (deletion, cell growth assay) PMID:37787768
- eno101: eno101delta (deletion, cell growth assay) PMID:37787768
- ubi2: ubi2delta (deletion, cell growth assay) PMID:37787768
- SPOM_SPAC9.02C: SPAC9.02cdelta (deletion, cell growth assay) PMID:37787768
- SPOM_SPAP8A3.07C: aro3delta (deletion, cell growth assay) PMID:37787768
- erp2: erp2delta (deletion, cell growth assay) PMID:37787768
- uro1 (uricase): uro1delta (deletion, cell growth assay) PMID:37787768
- rpl1601: rpl1601delta (deletion, cell growth assay) PMID:37787768
- SPOM_SPBC1604.12 (uncharacterized protein): SPBC1604.12delta (deletion, cell growth assay) PMID:37787768
- pof15: pof15delta (deletion, cell growth assay) PMID:37787768
- trm61: trm61delta (deletion, cell growth assay) PMID:37787768
- ask1: ask1delta (deletion, cell growth assay) PMID:37787768
- vps71: vps71delta (deletion, cell growth assay) PMID:37787768
- ctu2: ctu2delta (deletion, cell growth assay) PMID:37787768
- sft1: sft1delta (deletion, cell growth assay) PMID:37787768
- nup61: nup61delta (deletion, cell growth assay) PMID:37787768
- apq12: apq12delta (deletion, cell growth assay) PMID:37787768
- vps11: vps11delta (deletion, cell growth assay) PMID:37787768
- dhm2 (protein dhm2): dhm2delta (deletion, cell growth assay) PMID:37787768
- SPOM_SPBC776.06C: SPBC776.06cdelta (deletion, cell growth assay) PMID:37787768
- apn2: apn2delta (deletion, cell growth assay) PMID:37787768
- pin1: pin1delta (deletion, cell growth assay) PMID:37787768
- rpl1902: rpl1902delta (deletion, cell growth assay) PMID:37787768
- tsc1 (Rheb GAP, hamartin Tsc1): tsc1delta (deletion, cell growth assay) PMID:37787768
- rpl2102: rpl2102delta (deletion, cell growth assay) PMID:37787768
- pex13: pex13delta (deletion, cell growth assay) PMID:37787768
- ysp2: ysp2delta (deletion, cell growth assay) PMID:37787768
- SPOM_SPBC1271.07C: SPBC1271.07cdelta (deletion, cell growth assay) PMID:37787768
- pab2: pab2delta (deletion, cell growth assay) PMID:37787768
- efc25: efc25delta (deletion, cell growth assay) PMID:37787768
- SPOM_SPAC607.02C: SPAC607.02cdelta (deletion, cell growth assay) PMID:37787768
- pho7: pho7delta (deletion, cell growth assay) PMID:37787768
- rps1101 (40S ribosomal protein uS17): rps1101delta (deletion, cell growth assay) PMID:37787768
- mex67: mex67delta (deletion, cell growth assay) PMID:37787768
- ham1: ham1delta (deletion, cell growth assay) PMID:37787768
- clr4: clr4delta (deletion, cell growth assay) PMID:37787768
- mrc1: mrc1delta (deletion, cell growth assay) PMID:37787768
- ago1: ago1delta (deletion, cell growth assay) PMID:37787768
- trm9 (tRNA (uridine) methyltransferase trm9): trm9delta (deletion, cell growth assay) PMID:37787768
- rps2401: rps2401delta (deletion, cell growth assay) PMID:37787768
- gbs1: gbs1delta (deletion, cell growth assay) PMID:37787768
- csc3: csc3delta (deletion, cell growth assay) PMID:37787768
- rps502: rps502delta (deletion, cell growth assay) PMID:37787768
- mto1: mto1delta (deletion, cell growth assay) PMID:37787768
- cps3 (zinc finger protein Cps3): cps3delta (deletion, cell growth assay) PMID:37787768
- arf6: arf6delta (deletion, cell growth assay) PMID:37787768
- ckb2: ckb2delta (deletion, cell growth assay) PMID:37787768
- sol1: sol1delta (deletion, cell growth assay) PMID:37787768
- SPOM_SPCC794.15: SPCC794.15delta (deletion, cell growth assay) PMID:37787768
- rex1: rex1delta (deletion, cell growth assay) PMID:37787768
- rad50: rad50delta (deletion, cell growth assay) PMID:37787768
- mix23: mix23delta (deletion, cell growth assay) PMID:37787768
- inv2 (beta-fructofuranosidase): inv2delta (deletion, cell growth assay) PMID:37787768
- SPOM_SPBC1604.03C: SPBC1604.03cdelta (deletion, cell growth assay) PMID:37787768
- tip1: tip1delta (deletion, cell growth assay) PMID:37787768
- acb1: acb1delta (deletion, cell growth assay) PMID:37787768
- rpa34: rpa34delta (deletion, cell growth assay) PMID:37787768
- swi3: swi3delta (deletion, cell growth assay) PMID:37787768
- csc4 (protein Csc4): csc4delta (deletion, cell growth assay) PMID:37787768
- ftp105: hid1delta (deletion, cell growth assay) PMID:37787768
- cip2: cip2delta (deletion, cell growth assay) PMID:37787768
- mpn1: mpn1delta (deletion, cell growth assay) PMID:37787768
- pex12 (ubiquitin-protein ligase E3): pex12delta (deletion, cell growth assay) PMID:37787768
- pex19: pex19delta (deletion, cell growth assay) PMID:37787768
- hst2: hst2delta (deletion, cell growth assay) PMID:37787768
- rec14: rec14delta (deletion, cell growth assay) PMID:37787768
- sul1: sul1delta (deletion, cell growth assay) PMID:37787768
- arv1: arv1delta (deletion, cell growth assay) PMID:37787768
- dbp3: dbp3delta (deletion, cell growth assay) PMID:37787768
- rpl3702: rpl3702delta (deletion, cell growth assay) PMID:37787768
- pho2 (4-phosphoerythronate phosphatase/2-phosphoglycolate phophatase): pho2delta (deletion, cell growth assay) PMID:37787768
- rpl3602: rpl3602delta (deletion, cell growth assay) PMID:37787768
- rps1201: rps1201delta (deletion, cell growth assay) PMID:37787768
- for3: for3delta (deletion, cell growth assay) PMID:37787768
- ept1: ept1delta (deletion, cell growth assay) PMID:37787768
- rps2601: rps2601delta (deletion, cell growth assay) PMID:37787768
- SPOM_SPBC18A7.02C: SPBC18A7.02cdelta (deletion, cell growth assay) PMID:37787768
- pex14: pex14delta (deletion, cell growth assay) PMID:37787768
- pex5: pex5delta (deletion, cell growth assay) PMID:37787768
- mca1: mca1delta (deletion, cell growth assay) PMID:37787768
- pex1: pex1delta (deletion, cell growth assay) PMID:37787768
- myo52: myo52delta (deletion, cell growth assay) PMID:37787768
- rnf170: rnf170delta (deletion, cell growth assay) PMID:37787768
- php2: php2delta (deletion, cell growth assay) PMID:37787768
- sen1: sen1delta (deletion, cell growth assay) PMID:37787768
- SPOM_SPCC825.01: SPCC825.01delta (deletion, cell growth assay) PMID:37787768
- rps1102: rps1102delta (deletion, cell growth assay) PMID:37787768
- ptc2: ptc2delta (deletion, cell growth assay) PMID:37787768
- pht1 (histone H2A.Z-like protein Pht1): pht1delta (deletion, cell growth assay) PMID:37787768
- scp1: scp1delta (deletion, cell growth assay) PMID:37787768
- pet802: pet802delta (deletion, cell growth assay) PMID:37787768
- not2: not2delta (deletion, cell growth assay) PMID:37787768
- ssn6: ssn6delta (deletion, cell growth assay) PMID:37787768
- ufd2: ufd2delta (deletion, cell growth assay) PMID:37787768
- srs2: srs2delta (deletion, cell growth assay) PMID:37787768
- byr3: byr3delta (deletion, cell growth assay) PMID:37787768
- fkh2: fkh2delta (deletion, cell growth assay) PMID:37787768
- ely5: ely5delta (deletion, cell growth assay) PMID:37787768
- tsc2 (Rheb GAP, tuberin Tsc2): tsc2delta (deletion, cell growth assay) PMID:37787768
- rps2802 (40S ribosomal protein eS28): rps2802delta (deletion, cell growth assay) PMID:37787768
- SPOM_SPCC63.06: wdr89delta (deletion, cell growth assay) PMID:37787768
- rgf1: rgf1delta (deletion, cell growth assay) PMID:37787768
- SPOM_SPCC1442.11C (uncharacterized protein): SPCC1442.11cdelta (deletion, cell growth assay) PMID:37787768
- swd22: swd22delta (deletion, cell growth assay) PMID:37787768
- gyp1: gyp1delta (deletion, cell growth assay) PMID:37787768
- git5: git5delta (deletion, cell growth assay) PMID:37787768
- rpp103: rpp103delta (deletion, cell growth assay) PMID:37787768
- phx1: phx1delta (deletion, cell growth assay) PMID:37787768
- mak3: mak3delta (deletion, cell growth assay) PMID:37787768
- iec1: iec1delta (deletion, cell growth assay) PMID:37787768
- cap1: cap1delta (deletion, cell growth assay) PMID:37787768
- rpl2402: rpl2402delta (deletion, cell growth assay) PMID:37787768
- SPOM_SPCC16C4.04: pex26delta (deletion, cell growth assay) PMID:37787768
- pli1: pli1delta (deletion, cell growth assay) PMID:37787768
- spn4: spn4delta (deletion, cell growth assay) PMID:37787768
- nmd5 (karyopherin): nmd5delta (deletion, cell growth assay) PMID:37787768
- hut1: hut1delta (deletion, cell growth assay) PMID:37787768
- rpl3703: rpl3703delta (deletion, cell growth assay) PMID:37787768
- spc34: spc34delta (deletion, cell growth assay) PMID:37787768
- rdp1: rdp1delta (deletion, cell growth assay) PMID:37787768
- hap2: hap2delta (deletion, cell growth assay) PMID:37787768
- rpl2301: rpl2301delta (deletion, cell growth assay) PMID:37787768
- ubi5: ubi5delta (deletion, cell growth assay) PMID:37787768
- sec6102: ssh1delta (deletion, cell growth assay) PMID:37787768
- tea2: tea2delta (deletion, cell growth assay) PMID:37787768
- sep1 (DNA-binding forkhead transcription factor Sep1): sep1delta (deletion, cell growth assay) PMID:37787768
- SPOM_SPAC2H10.04 (uncharacterized protein): SPAC2H10.04delta (deletion, cell growth assay) PMID:37787768
- nup60: nup60delta (deletion, cell growth assay) PMID:37787768
- glt1: glt1delta (deletion, cell growth assay) PMID:37787768
- nse5: nse5delta (deletion, cell growth assay) PMID:37787768
- rps1402 (40S ribosomal protein uS11): rps1402delta (deletion, cell growth assay) PMID:37787768
- hem14: hem14delta (deletion, cell growth assay) PMID:37787768
- dpb4: dpb4delta (deletion, cell growth assay) PMID:37787768
- rpp201: rpp201delta (deletion, cell growth assay) PMID:37787768
- cpc2: cpc2delta (deletion, cell growth assay) PMID:37787768
- hpz2: hpz2delta (deletion, cell growth assay) PMID:37787768
- adn3: adn3delta (deletion, cell growth assay) PMID:37787768
- sec63: sec63delta (deletion, cell growth assay) PMID:37787768
- rpl4302: rpl4302delta (deletion, cell growth assay) PMID:37787768
- rpl2801: rpl2801delta (deletion, cell growth assay) PMID:37787768
- tho3 (THO complex subunit Tho3): tho3delta (deletion, cell growth assay) PMID:37787768
- rsv1: rsv1delta (deletion, cell growth assay) PMID:37787768
- rps403: rps403delta (deletion, cell growth assay) PMID:37787768
- SPOM_SPAC3C7.04: SPAC3C7.04delta (deletion, cell growth assay) PMID:37787768
- cdr1 (serine/threonine protein kinase (NIM1 family) Cdr1/Nim1): cdr1delta (deletion, cell growth assay) PMID:37787768
- SPOM_SPCC1620.12C: SPCC1620.12cdelta (deletion, cell growth assay) PMID:37787768
- myp2: myp2delta (deletion, cell growth assay) PMID:37787768
- sal3: sal3delta (deletion, cell growth assay) PMID:37787768
- rpl2802: rpl2802delta (deletion, cell growth assay) PMID:37787768
- trm44: trm44delta (deletion, cell growth assay) PMID:37787768
- cid12: cid12delta (deletion, cell growth assay) PMID:37787768
- pvg2: pvg2delta (deletion, cell growth assay) PMID:37787768
- rfp1: rfp1delta (deletion, cell growth assay) PMID:37787768
- SPOM_SPAPB1A10.13: SPAPB1A10.13delta (deletion, cell growth assay) PMID:37787768
- gto1: gto1delta (deletion, cell growth assay) PMID:37787768
- ies4: ies4delta (deletion, cell growth assay) PMID:37787768
- ubi1: ubi1delta (deletion, cell growth assay) PMID:37787768
- mas5: mas5delta (deletion, cell growth assay) PMID:37787768
- ecm33: ecm33delta (deletion, cell growth assay) PMID:37787768
- rpl702: rpl702delta (deletion, cell growth assay) PMID:37787768
- elg1: elg1delta (deletion, cell growth assay) PMID:37787768
- prz1: prz1delta (deletion, cell growth assay) PMID:37787768
- rpl44: rpl44delta (deletion, cell growth assay) PMID:37787768
- est1: est1delta (deletion, cell growth assay) PMID:37787768
- ryh1: ryh1delta (deletion, cell growth assay) PMID:37787768
- SPOM_SPCC162.03: SPCC162.03delta (deletion, cell growth assay) PMID:37787768
- rpp102: rpp102delta (deletion, cell growth assay) PMID:37787768
- ubx2: ubx2delta (deletion, cell growth assay) PMID:37787768
- atf1: atf1delta (deletion, cell growth assay) PMID:37787768
- bud20: bud20delta (deletion, cell growth assay) PMID:37787768
- ucp6: ucp6delta (deletion, cell growth assay) PMID:37787768
- ski2 (Ski complex RNA helicase Ski2): ski2delta (deletion, cell growth assay) PMID:37787768
- rpl901: rpl901delta (deletion, cell growth assay) PMID:37787768
- art1: art1delta (deletion, cell growth assay) PMID:37787768
- hem3: hem3delta (deletion, cell growth assay) PMID:37787768
- pho84: pho84delta (deletion, cell growth assay) PMID:37787768
- thi201: thi201delta (deletion, cell growth assay) PMID:37787768
- hrr1: hrr1delta (deletion, cell growth assay) PMID:37787768
- bit61: bit61delta (deletion, cell growth assay) PMID:37787768
- sre2: sre2delta (deletion, cell growth assay) PMID:37787768
- rps001 (40S ribosomal protein uS2): rps001delta (deletion, cell growth assay) PMID:37787768
- npr2 (Npr2/3 complex subunit Npr2): npr2delta (deletion, cell growth assay) PMID:37787768
- hit1: hit1delta (deletion, cell growth assay) PMID:37787768
- cbp1: cbp1delta (deletion, cell growth assay) PMID:37787768
- nup124: nup124delta (deletion, cell growth assay) PMID:37787768
- fin1: fin1delta (deletion, cell growth assay) PMID:37787768
- dop1: dop1delta (deletion, cell growth assay) PMID:37787768
- mug86: mug86delta (deletion, cell growth assay) PMID:37787768
- ada1: ada1delta (deletion, cell growth assay) PMID:37787768
- mid2: mid2delta (deletion, cell growth assay) PMID:37787768
- rpl3601 (60S ribosomal protein L36): rpl3601delta (deletion, cell growth assay) PMID:37787768
- tsr401: tsr401delta (deletion, cell growth assay) PMID:37787768
- new14: new14delta (deletion, cell growth assay) PMID:37787768
- SPOM_SPAC18B11.11: SPAC18B11.11delta (deletion, cell growth assay) PMID:37787768
- rps1602: rps1602delta (deletion, cell growth assay) PMID:37787768
- rpl4301: rpl4301delta (deletion, cell growth assay) PMID:37787768
- mkh1: mkh1delta (deletion, cell growth assay) PMID:37787768
- rrp8: rrp8delta (deletion, cell growth assay) PMID:37787768
- fhl1: fhl1delta (deletion, cell growth assay) PMID:37787768
- rpl1002: rpl1002delta (deletion, cell growth assay) PMID:37787768
- ski3: ski3delta (deletion, cell growth assay) PMID:37787768
- SPOM_SPAC1327.01C (transcription factor): SPAC1327.01cdelta (deletion, cell growth assay) PMID:37787768
- rps401: rps401delta (deletion, cell growth assay) PMID:37787768
- nht1: nht1delta (deletion, cell growth assay) PMID:37787768
- los1: los1delta (deletion, cell growth assay) PMID:37787768
- SPOM_SPAC824.09C (GTPase-activating protein): age1delta (deletion, cell growth assay) PMID:37787768
- rpl15: rpl15delta (deletion, cell growth assay) PMID:37787768
- rpl3202: rpl3202delta (deletion, cell growth assay) PMID:37787768
- ubp16: ubp16delta (deletion, cell growth assay) PMID:37787768
- gos1: gos1delta (deletion, cell growth assay) PMID:37787768
- pib2: pib2delta (deletion, cell growth assay) PMID:37787768
- rpp203: rpp203delta (deletion, cell growth assay) PMID:37787768
- rpl1201: rpl1201delta (deletion, cell growth assay) PMID:37787768
- are2: are2delta (deletion, cell growth assay) PMID:37787768
- SPOM_SPCC1672.11C (P-type ATPase P5 type): SPCC1672.11cdelta (deletion, cell growth assay) PMID:37787768
- pro1: pro1delta (deletion, cell growth assay) PMID:37787768
- sus1: sus1delta (deletion, cell growth assay) PMID:37787768
- gpp74: gpp74delta (deletion, cell growth assay) PMID:37787768
- csn2: csn2delta (deletion, cell growth assay) PMID:37787768
- ctf18: ctf18delta (deletion, cell growth assay) PMID:37787768
- rpl1702: rpl1702delta (deletion, cell growth assay) PMID:37787768
- syt22 (guanyl-nucleotide exchange factor): syt22delta (deletion, cell growth assay) PMID:37787768
- rps1502: rps1502delta (deletion, cell growth assay) PMID:37787768
- pit1: pit1delta (deletion, cell growth assay) PMID:37787768
- ain1: ain1delta (deletion, cell growth assay) PMID:37787768
- sgp1: sgp1delta (deletion, cell growth assay) PMID:37787768
- nab2: nab2delta (deletion, cell growth assay) PMID:37787768
- pex3: pex3delta (deletion, cell growth assay) PMID:37787768
- mug165 (protein mug165): mug165delta (deletion, cell growth assay) PMID:37787768
- trm1: trm1delta (deletion, cell growth assay) PMID:37787768
- cit1: cit1delta (deletion, cell growth assay) PMID:37787768
- rpl39: rpl39delta (deletion, cell growth assay) PMID:37787768
- nur1: nur1delta (deletion, cell growth assay) PMID:37787768
- ccs1: ccs1delta (deletion, cell growth assay) PMID:37787768
- rps801: rps801delta (deletion, cell growth assay) PMID:37787768
- spc2: spc2delta (deletion, cell growth assay) PMID:37787768
- dsc1: dsc1delta (deletion, cell growth assay) PMID:37787768
- svf1: svf1delta (deletion, cell growth assay) PMID:37787768
- pex8: pex8delta (deletion, cell growth assay) PMID:37787768
- cyr1: cyr1delta (deletion, cell growth assay) PMID:37787768
- rps1401: rps1401delta (deletion, cell growth assay) PMID:37787768
- eaf6: eaf6delta (deletion, cell growth assay) PMID:37787768
- ldb1: ldb1delta (deletion, cell growth assay) PMID:37787768
- dsc4 (DSC E3 ubiquitin ligase complex subunit Dsc4): dsc4delta (deletion, cell growth assay) PMID:37787768
- tos4: tos4delta (deletion, cell growth assay) PMID:37787768
- med1: med1delta (deletion, cell growth assay) PMID:37787768
- puf6: puf6delta (deletion, cell growth assay) PMID:37787768
- mak2: mak2delta (deletion, cell growth assay) PMID:37787768
- erg28: erg28delta (deletion, cell growth assay) PMID:37787768
- nrm1: nrm1delta (deletion, cell growth assay) PMID:37787768
- tea1: tea1delta (deletion, cell growth assay) PMID:37787768
- spc1 (signal peptidase complex subunit Spc1): spc1delta (deletion, cell growth assay) PMID:37787768
- tma20: tma20delta (deletion, cell growth assay) PMID:37787768
- scd2: scd2delta (deletion, cell growth assay) PMID:37787768
- gir2: gir2delta (deletion, cell growth assay) PMID:37787768
- imt3: imt3delta (deletion, cell growth assay) PMID:37787768
- asl1: asl1delta (deletion, cell growth assay) PMID:37787768
- SPOM_SPAC977.17: aqp1delta (deletion, cell growth assay) PMID:37787768
- ssr3: ssr3delta (deletion, cell growth assay) PMID:37787768
- tco89: tco89delta (deletion, cell growth assay) PMID:37787768
- eaf7 (NuA4 histone acetyltransferase complex subunit Eaf7): eaf7delta (deletion, cell growth assay) PMID:37787768
- SPOM_SPBC557.02C: SPBC557.02cdelta (deletion, cell growth assay) PMID:37787768
- acl1: acl1delta (deletion, cell growth assay) PMID:37787768
- mug132: mug132delta (deletion, cell growth assay) PMID:37787768
- nup132 (nucleoporin, WD repeat Nup132): nup132delta (deletion, cell growth assay) PMID:37787768
- rpl1102: rpl1102delta (deletion, cell growth assay) PMID:37787768
- rpp101: rpp101delta (deletion, cell growth assay) PMID:37787768
- ubp8: ubp8delta (deletion, cell growth assay) PMID:37787768
- res2: res2delta (deletion, cell growth assay) PMID:37787768
- rpl2401: rpl2401delta (deletion, cell growth assay) PMID:37787768
- rpl2002 (60S ribosomal protein eL20): rpl2002delta (deletion, cell growth assay) PMID:37787768
- rtn1: rtn1delta (deletion, cell growth assay) PMID:37787768
- rit1: rit1delta (deletion, cell growth assay) PMID:37787768
- rdl2: rdl2delta (deletion, cell growth assay) PMID:37787768
- psr1: psr1delta (deletion, cell growth assay) PMID:37787768
- SPOM_SPCC594.04C: SPCC594.04cdelta (deletion, cell growth assay) PMID:37787768
- adn2: adn2delta (deletion, cell growth assay) PMID:37787768
- dsk1: dsk1delta (deletion, cell growth assay) PMID:37787768
- ric1: ric1delta (deletion, cell growth assay) PMID:37787768
- cox9: cox9delta (deletion, cell growth assay) PMID:37787768
- rtt109: rtt109delta (deletion, cell growth assay) PMID:37787768
- rpl1502: rpl1502delta (deletion, cell growth assay) PMID:37787768
- ies2: ies2delta (deletion, cell growth assay) PMID:37787768
- nfs1: nfs1delta (deletion, cell growth assay) PMID:37787768
- pex6: pex6delta (deletion, cell growth assay) PMID:37787768
- ies6 (Ino80 complex subunit Les6): ies6delta (deletion, cell growth assay) PMID:37787768
- new20: new20delta (deletion, cell growth assay) PMID:37787768
- rad13: rad13delta (deletion, cell growth assay) PMID:37787768
- rqt2: rqt2delta (deletion, cell growth assay) PMID:37787768
- acl4: acl4delta (deletion, cell growth assay) PMID:37787768
- ipk1 (inositol 1,3,4,5,6-pentakisphosphate (IP5) kinase): ipk1delta (deletion, cell growth assay) PMID:37787768
- mrt4: mrt4delta (deletion, cell growth assay) PMID:37787768
- vac7: vac7delta (deletion, cell growth assay) PMID:37787768
- zrt1 (high-affinity Zn(2+) transporter Zrt1): zrt1delta (deletion, cell growth assay) PMID:37787768
- rps602: rps602delta (deletion, cell growth assay) PMID:37787768
- rbd2 (rhomboid protease Rbd2): rbd2delta (deletion, cell growth assay) PMID:37787768
- rps1701: rps1701delta (deletion, cell growth assay) PMID:37787768
- rud3: rud3delta (deletion, cell growth assay) PMID:37787768
- chp1: chp1delta (deletion, cell growth assay) PMID:37787768
- SPOM_SPAC694.02 (DDL60-like DEAD/DEAH box helicase): SPAC694.02delta (deletion, cell growth assay) PMID:37787768
- cgs2: cgs2delta (deletion, cell growth assay) PMID:37787768
- ltv1: ltv1delta (deletion, cell growth assay) PMID:37787768
- pvg5: pvg5delta (deletion, cell growth assay) PMID:37787768
- rad24: rad24delta (deletion, cell growth assay) PMID:37787768
- uba42: uba42delta (deletion, cell growth assay) PMID:37787768
- pvg3: pvg3delta (deletion, cell growth assay) PMID:37787768
- pgl1: pgl1delta (deletion, cell growth assay) PMID:37787768
- pfd4: pfd4delta (deletion, cell growth assay) PMID:37787768
- utp16: utp16delta (deletion, cell growth assay) PMID:37787768
- brl2 (histone H2B-K119 ubiquitin ligase complex (HULC) subunit, ubiquitin-protein ligase E3 Brl2): brl2delta (deletion, cell growth assay) PMID:37787768
- hob1: hob1delta (deletion, cell growth assay) PMID:37787768
- pas4: pas4delta (deletion, cell growth assay) PMID:37787768
- mcl1: mcl1delta (deletion, cell growth assay) PMID:37787768
- SPOM_SPBC9B6.11C: SPBC9B6.11cdelta (deletion, cell growth assay) PMID:37787768
- rps2202: rps2202delta (deletion, cell growth assay) PMID:37787768

Phenotype: increased cell population growth on xylose carbon source
A vegetative cell population growth phenotype in which cell growth is increased relative to normal in a medium containing xylose as the carbon source.
Identifier: FYPO:0009096
Synonyms: increased vegetative cell growth on xylose carbon source
Parent terms: is a increased vegetative cell population growth
